Organism: Homo sapiens
Source: TISSUES (Jensen lab), knowledge channel; confidence from 1 to 5
Aspect: BrendaTissueOBO

Genes annotated directly: confidence 4, UniProtKB-RC (39):
- ABHD18 (abhydrolase domain containing 18)
- AKT1S1 (AKT1 substrate 1)
- ARMCX1 (armadillo repeat containing X-linked 1)
- ATP13A3 (ATPase 13A3)
- CD320 (CD320 molecule)
- CDCA8 (cell division cycle associated 8)
- COQ5 (coenzyme Q5, methyltransferase)
- CSTF2T (cleavage stimulation factor subunit 2 tau variant)
- CTNNBL1 (catenin beta like 1)
- DCBLD2 (discoidin, CUB and LCCL domain containing 2)
- DYNC1LI1 (dynein cytoplasmic 1 light intermediate chain 1)
- EIF3M (eukaryotic translation initiation factor 3 subunit M)
- EXO5 (exonuclease 5)
- HHIP (hedgehog interacting protein)
- HILPDA (hypoxia inducible lipid droplet associated)
- KCTD10 (potassium channel tetramerization domain containing 10)
- MED6 (mediator complex subunit 6)
- MMP10 (matrix metallopeptidase 10)
- MRPL1 (mitochondrial ribosomal protein L1)
- MXD3 (MAX dimerization protein 3)
- NFXL1 (nuclear transcription factor, X-box binding like 1)
- NME6 (NME/NM23 nucleoside diphosphate kinase 6)
- OSTF1 (osteoclast stimulating factor 1)
- PARP6 (poly(ADP-ribose) polymerase family member 6)
- PDSS1 (decaprenyl diphosphate synthase subunit 1)
- PGAP6 (post-GPI attachment to proteins 6)
- POGLUT2 (protein O-glucosyltransferase 2)
- PUM1 (pumilio RNA binding family member 1)
- RANBP1 (RAN binding protein 1)
- RPL5 (ribosomal protein L5)
- RUVBL1 (RuvB like AAA ATPase 1)
- SPOP (speckle type BTB/POZ protein)
- SSR2 (signal sequence receptor subunit 2)
- SUMO3 (small ubiquitin like modifier 3)
- UNC50 (unc-50 inner nuclear membrane RNA binding protein)
- VIM (vimentin)
- XRCC5 (X-ray repair cross complementing 5)
- YIPF5 (Yip1 domain family member 5)
- ZNF419 (zinc finger protein 419)

Term: coronary artery
Either of two arteries that arise one from the left and one from the right side of the aorta immediately above the semilunar valves and supply the tissues of the heart itself.
Identifier: BTO:0000290
Parent terms: is a artery
Child terms with annotated genes: coronary artery endothelial cell (9)
